# PMC9814437-12953 2022 201 MOESM6 ESM.xlsx-Up Domain2Protein-Gene Name

Organism: Homo sapiens
Source: Enrichr library Rummagene signatures
Set type: gene sets mined from supplementary tables of open-access papers
Resource: https://rummagene.com/

Labelled up (24):
- MTIF2 (mitochondrial translational initiation factor 2)
- SRSF4 (serine and arginine rich splicing factor 4)
- ITGA6 (integrin subunit alpha 6)
- HELZ (helicase with zinc finger)
- RBM26 (RNA binding motif protein 26)
- HNRNPC (heterogeneous nuclear ribonucleoprotein C)
- ITGB1 (integrin subunit beta 1)
- NDUFAF1 (NADH:ubiquinone oxidoreductase complex assembly factor 1)
- P4HA1 (prolyl 4-hydroxylase subunit alpha 1)
- SLTM (SAFB like transcription modulator)
- STOML2 (stomatin like 2)
- PSPC1 (paraspeckle component 1)
- DLAT (dihydrolipoamide S-acetyltransferase)
- ERLIN2 (ER lipid raft associated 2)
- CDH13 (cadherin 13)
- LAMC1 (laminin subunit gamma 1)
- TUFM (Tu translation elongation factor, mitochondrial)
- HNRNPCL2 (heterogeneous nuclear ribonucleoprotein C like 2)
- KRAS (KRas proto-oncogene, GTPase)
- DLST (dihydrolipoamide S-succinyltransferase)
- HNRNPCL4 (heterogeneous nuclear ribonucleoprotein C like 4)
- HNRNPCL1 (heterogeneous nuclear ribonucleoprotein C like 1)
- PLOD1 (procollagen-lysine,2-oxoglutarate 5-dioxygenase 1)
- CDH4 (cadherin 4)

Study: PMC9814437
